Organism: Homo sapiens
Source: Enrichr library Enrichr Libraries Most Popular Genes
Set type: genes that appear most often in gene set libraries or data types
Resource: http://amp.pharm.mssm.edu/Enrichr

Up-regulated or higher (100):
- IFITM3 (interferon induced transmembrane protein 3)
- MYL6 (myosin light chain 6)
- RPS11 (ribosomal protein S11)
- GPX3 (glutathione peroxidase 3)
- RPL38 (ribosomal protein L38)
- RPS26 (ribosomal protein S26)
- RPS15 (ribosomal protein S15)
- CST3 (cystatin C)
- RPL12 (ribosomal protein L12)
- RPS3 (ribosomal protein S3)
- EEF1A1 (eukaryotic translation elongation factor 1 alpha 1)
- TMSB4X (thymosin beta 4 X-linked)
- EGR1 (early growth response 1)
- RABAC1 (Rab acceptor 1)
- GSTP1 (glutathione S-transferase pi 1)
- RPL8 (ribosomal protein L8)
- RPS17 (ribosomal protein S17)
- RPL24 (ribosomal protein L24)
- ITM2B (integral membrane protein 2B)
- RPS19 (ribosomal protein S19)
- RPL18 (ribosomal protein L18)
- RPL6 (ribosomal protein L6)
- SERPING1 (serpin family G member 1)
- PPIA (peptidylprolyl isomerase A)
- CD74 (CD74 molecule)
- RPS2 (ribosomal protein S2)
- PSAP (prosaposin)
- CD81 (CD81 molecule)
- FTL (ferritin light chain)
- RPS8 (ribosomal protein S8)
- FTH1 (ferritin heavy chain 1)
- RPS10 (ribosomal protein S10)
- C1QB (complement C1q B chain)
- RPL27A (ribosomal protein L27a)
- FAU (FAU ubiquitin like and ribosomal protein S30 fusion)
- RPL26 (ribosomal protein L26)
- RPS6 (ribosomal protein S6)
- TPT1 (tumor protein, translationally-controlled 1)
- RPS4X (ribosomal protein S4 X-linked)
- RPS9 (ribosomal protein S9)
- VIM (vimentin)
- RPL7A (ribosomal protein L7a)
- RPL28 (ribosomal protein L28)
- RPS24 (ribosomal protein S24)
- TUBA1B (tubulin alpha 1b)
- RPS29 (ribosomal protein S29)
- RPL10A (ribosomal protein L10a)
- RPL18A (ribosomal protein L18a)
- RPL13A (ribosomal protein L13a)
- RPL4 (ribosomal protein L4)
- APOD (apolipoprotein D)
- LY6E (lymphocyte antigen 6 family member E)
- RPL19 (ribosomal protein L19)
- RPLP1 (ribosomal protein lateral stalk subunit P1)
- CLU (clusterin)
- RPL41 (ribosomal protein L41)
- RPS12 (ribosomal protein S12)
- TXNIP (thioredoxin interacting protein)
- SCD (stearoyl-CoA desaturase)
- RPS14 (ribosomal protein S14)
- RPL35 (ribosomal protein L35)
- RPL11 (ribosomal protein L11)
- RPL9 (ribosomal protein L9)
- RPLP0 (ribosomal protein lateral stalk subunit P0)
- C1QA (complement C1q A chain)
- ACTG1 (actin gamma 1)
- RPS7 (ribosomal protein S7)
- RPL37 (ribosomal protein L37)
- MGP (matrix Gla protein)
- GPX4 (glutathione peroxidase 4)
- APOE (apolipoprotein E)
- LYZ2
- RPL36AL (ribosomal protein L36a like)
- IFI27 (interferon alpha inducible protein 27)
- RPS21 (ribosomal protein S21)
- CTSS (cathepsin S)
- RPS18 (ribosomal protein S18)
- RPL39 (ribosomal protein L39)
- RHOB (ras homolog family member B)
- RPL27 (ribosomal protein L27)
- AKR1A1 (aldo-keto reductase family 1 member A1)
- RPL3 (ribosomal protein L3)
- LGALS1 (galectin 1)
- GAPDH (glyceraldehyde-3-phosphate dehydrogenase)
- PRNP (prion protein (Kanno blood group))
- RPL31 (ribosomal protein L31)
- ACTB (actin beta)
- B2M (beta-2-microglobulin)
- RPLP2 (ribosomal protein lateral stalk subunit P2)
- RPS27A (ribosomal protein S27a)
- RPS5 (ribosomal protein S5)
- LGALS3 (galectin 3)
- RPL10 (ribosomal protein L10)
- C3 (complement C3)
- SGK1 (serum/glucocorticoid regulated kinase 1)
- CTSB (cathepsin B)
- RPL23 (ribosomal protein L23)
- BSG (basigin (Ok blood group))
- UBC (ubiquitin C)
- RPS23 (ribosomal protein S23)

Down-regulated or lower (103):
ACADM, ACSL1, ACTA1, ACTB, ACTG1, ALDOA, ATP1A2, ATP2A1, ATP5F1A, ATP5F1B, ATP5F1C, ATP5F1D, ATP5F1E, ATP5MC3, ATP5PB, ATP5PF, BASP1, CA3, CHCHD10, CKM, COL1A1, COL1A2, COL3A1, COX4I1, COX5A,
COX5B, COX6A1, COX6C, COX7A2, COXFA4, CPE, CST3, CYC1, CYCS, DUSP1, DYNLL1, EEF1A1, EEF1A2, EGR1, FOS, FTH1, G0S2, GAPDH, GPX1, HBB-B1, HSP90AA1, HSP90AB1, HSPA1A, HSPA1B, HSPA5,
HSPA8, HSPD1, HSPH1, INMT, LDHA, MT-CO2, MT-CYB, MT-ND1, MT-ND4, MYL1, NDRG2, NDUFA13, NDUFA3, NDUFB3, NDUFB9, NME2, NREP, PGK1, PKM, PPIA, PSAP, RPL18A, RPL19, RPL28, RPL41,
RPL9, RPS10, RPS11, RPS14, RPS2, RPS23, RPS29, RPS3, RPS5, RPS6, RPS7, RPS8, S100A9, SERINC1, SERPINE2, SLC25A3, SLC25A4, SLC25A5, SPARC, TMSB10, TPT1, TUBA1B, UBA52, UBB, UBC,
UQCRC2, UQCRFS1, YWHAH

Gene list: Aging Perturbations from GEO
